Organism: Homo sapiens
Source: Enrichr library Rummagene transcription factors
Set type: gene sets mined from supplementary tables of open-access papers
Resource: https://rummagene.com/

Genes (510):
ABLIM1, ACACB, ACSM5, ADAM12, ADAM23, ADD2, ADGRD1, ADORA2B, ADRM1, AFDN, AGR2, AKAIN1, AKT3, AMPD1, AMPH, ANKFN1, AOC1, ARHGEF33, ARPC1A, ASB6, ATOH8, ATP8A1, B4GALT6, BAIAP2L1, BCAS1,
BCO1, BEND4, BEST3, BMAL2, BMPR1B, BSPH1, BSPRY, BTBD16, BTF3L4, CABP5, CACNB4, CACNG4, CADM1, CALN1, CASTOR2, CASTOR3P, CATSPERB, CBLN2, CBX1, CCDC170, CCDC171, CCDC7, CCDC81, CCDC83, CCNG2,
CCNYL1, CCNYL2, CCNYL3, CCS, CD1D, CDH10, CDH13, CDKN3, CDYL2, CEACAM19, CENPF, CEP128, CEP41, CES1, CES1P1, CFAP251, CFAP61, CFAP77, CHCHD6, CHEK1, CHODL, CHP1, CHRFAM7A, CHRM3, CHRNA7,
CHST10, CHST5, CHST6, CKAP2, CLIC6, CLIP4, CLNK, CLPTM1, CMTM4, CNGA3, CNGB3, CNTNAP2, COL14A1, COL24A1, COL28A1, COPA, COQ5, COQ8A, COX5A, CPA2, CPA4, CPA5, CPAP, CPEB1, CPLX4,
CRACR2A, CRB1, CRYZ, CSRP3, CSTPP1, CTNND2, CYP2C18, CYP2C19, CYP2C9, DACT1, DAP3, DCDC2, DDR1, DDX4, DDX51, DEPDC1, DHCR7, DHRS4, DHRS4L1, DHRS4L2, DIO1, DIO2, DLGAP1, DNAI3, DNAJB13,
DNTT, DOCK10, DRC8, DRD4, DRG1, DSC2, DTNA, DTX4, DUSP22, DYNC1I1, DZANK1, E2F7, EDDM3A, EDDM3B, EFNA5, EGFLAM, EIF2S3, EIF2S3B, EIF4E3, EIF4EBP1, ENOX1, EPAS1, EPB42, EPN2, ERICH6B,
ESCO2, ESM1, ESR1, ESYT2, EXOC2, EYA2, EZH1, EZH2, FAM131B, FAM13C, FAM184B, FANK1, FAP, FARS2, FASLG, FAT2, FBLN5, FBXO28, FBXO32, FBXO48, FBXW8, FER1L6, FGF23, FHDC1, FHL2,
FHOD3, FNDC1, FRAS1, FRMD5, FRMPD2, FRMPD2B, FUT8, FZD3, GAD1, GALK2, GALM, GALNT9, GALNTL5, GARIN1B, GEMIN2, GFPT2, GLI3, GLIS1, GLRB, GMDS, GNPTG, GPA33, GPN3, GRIP1, GSTM1,
GSTM2, GSTM5, GTF2IRD2, GTF2IRD2B, GUSB, GYPA, GYPB, GYPE, HBE1, HECTD2, HECW1, HKDC1, HPSE2, HS3ST3A1, HSD17B3, IGFBP2, IL1A, IL20RA, IMPA2, INSR, INTS9, IP6K1, ISM1, KANSL1, KCNA2,
KCNIP4, KCNMB2, KCNS3, KCTD21, KIAA1217, KIF26B, KIF27, KIZ, KLRC4-KLRK1, KLRD1, KLRK1, KRT2, KRT79, LACTBL1, LAMC3, LAMP1, LDLRAD3, LEF1, LGR6, LIG3, LIN28A, LIPI, LMNTD1, LRP2, LRRC37A,
LRRC37A2, LRRC37A3, LRRC37B, LRRC38, LY9, MAGI1, MAP9, MATCAP2, MCEE, MCTP2, MELK, METAP1D, METTL13, METTL21C, METTL8, MLIP, MOBP, MPND, MRGPRX2, MRGPRX3, MRGPRX4, MROH8, MSH6, MYDGF, MYO1B,
MYO3B, MYPOP, MZT2A, MZT2B, NAGLU, NAV3, NBEA, NCAM2, NDUFAB1, NHSL1, NINL, NLRP9, NMD3, NMNAT3, NNMT, NOMO1, NOMO2, NOMO3, NRBP2, NUCB1, NUDT2, NUP160, NUTF2, NXN, NXNL2,
NXPH2, NYAP2, OCSTAMP, OR5H1, OR5H15, OR5H2, OR5H8, OXR1, PCNX4, PCYOX1L, PDCD6, PDE6A, PDIA4, PEX7, PHACTR1, PHACTR4, PI15, PID1, PIGR, PIP5K1B, PKNOX2, PKP2, PLA2G2C, PLA2G4C, PLAAT1,
PLAAT3, PLAGL1, PLCL1, PLEC, PLEKHM2, PLG, PMFBP1, POM121L2, POU2F3, PPARGC1A, PPEF2, PPFIBP2, PPP1R9A, PPP2R1A, PPP2R5D, PRB1, PRB2, PRB3, PRB4, PRDM5, PRH1, PRH2, PRIMA1, PROM1, PROX1,
PRPF3, PRR16, PRSS1, PRSS2, PRSS3, PRSS3P2, PRUNE2, PSKH1, PTCH1, PTGDR, PTGER3, PTPN9, PTPRM, PVR, QRICH1, RAB3B, RAI14, RANBP10, RASA4, RASA4B, RBM20, REEP1, RERG, RHCE, RHD,
RIMBP2, RNF157, RNF17, RNF182, RNF41, RNF6, RPH3AL, RPS6KA2, RSPO2, RSRP1, RSU1, RUNX1, RYR3, SAMD3, SBK1, SBSPON, SCAMP5, SCAP, SCIN, SCN10A, SCN11A, SCOC, SDHA, SDK2, SEC23A,
SEMA4F, SEMA5B, SERGEF, SERPINB12, SERPINE2, SEZ6L, SGCG, SGIP1, SH3D19, SHC4, SHTN1, SIAH3, SIDT1, SIM1, SLC14A2, SLC19A3, SLC1A6, SLC22A1, SLC23A2, SLC26A5, SLC27A5, SLC39A14, SLC4A8, SLC66A2, SLC7A13,
SLIT1, SLIT3, SLITRK5, SMIM14, SMUG1, SNRPA, SNX24, SNX31, SNX6, SORBS3, SOSTDC1, SP2, SRGAP1, SS18L1, ST6GALNAC3, ST8SIA1, ST8SIA5, STAP1, STYK1, SULF1, SULF2, SULT1A1, SULT1A2, SULT1A3, SULT1A4,
SUMO1, SUN3, SYT13, TACC2, TAF1B, TAF4B, TAFA2, TANGO6, TBC1D5, TC2N, TEX15, TG, THSD4, TICAM1, TLL2, TMEM176B, TMEM178A, TMEM74, TMPRSS15, TNFRSF10A, TNFRSF10B, TNFRSF10C, TNFRSF10D, TNFRSF19, TNNT1,
TNRC6C, TOR3A, TOX, TRAF5, TRAPPC2L, TRMT9B, TSFM, TTC9C, TTLL9, UGDH, UMODL1, UPP2, VGLL4, VPS11, VPS16, VRTN, VWA3A, WDR88, WDR89, WDR93, WFDC1, WIF1, WIPF2, WSB2, XBP1,
XIRP2, XKR6, YEATS2, ZMAT3, ZNF3, ZNF488, ZNF518A, ZNF672, ZNF704, ZNF804A

Gene list: PMC9380317-13045 2022 1327 MOESM3 ESM.xlsx-Table S4-Table S4 Top 500 Differentially Modified Gene Bodies Between AA And EA Patients With MM TEAD1
Study: PMC9380317
